# Autosomal recessive mendelian susceptibility to mycobacterial diseases due to partial IFNgammaR1 deficiency

Organism: Homo sapiens
Source: Orphanet rare diseases and associated genes

A genetic variant of mendelian susceptibility to mycobacterial diseases (MSMD) characterized by a partial deficiency in IFN-gammaR1, leading to a residual response to IFN-gamma and, consequently, to recurrent, moderately severe infections with bacillus Calmette-Guérin (BCG) and other environmental mycobacteria (EM).

Associated genes (1):
- IFNGR1 (interferon gamma receptor 1): disease-causing germline mutation(s)

Identifier: ORPHA:319569
Parent terms: is a Autosomal recessive mendelian susceptibility to mycobacterial diseases due to a partial deficiency
